Myeloid-derived suppressor cell, Undefined
Mus musculus, CellMarker 2.0

Cell Ontology: CL:0000889
Tissue: Undefined
Condition: normal

Marker genes (15):
- Csf1r (colony stimulating factor 1 receptor): reported as CD115; company (PMID )
- Cd1d1 (CD1d1 antigen): company (PMID )
- Itgam (integrin alpha M): company (PMID )
- Fcgr3 (Fc receptor, IgG, low affinity III): reported as CD16; company (PMID )
- Ly6c1 (lymphocyte antigen 6 family member C1): company (PMID )
- Ccr2 (C-C motif chemokine receptor 2): company (PMID )
- Gsr (glutathione reductase): reported as Gr-1; company (PMID )
- Icam1 (intercellular adhesion molecule 1): reported as CD54; company (PMID )
- Ly6g (lymphocyte antigen 6 family member G): company (PMID )
- Cd68 (CD68 antigen): company (PMID )
- Il4ra (interleukin 4 receptor, alpha): reported as CD124; company (PMID )
- Fcgr2b (Fc receptor, IgG, low affinity IIb): reported as CD32; company (PMID )
- Adgre1 (adhesion G protein-coupled receptor E1): reported as F4/80; company (PMID )
- Cd80 (CD80 antigen): company (PMID )
- Cxcr1 (C-X-C motif chemokine receptor 1): company (PMID )
